Organism: Homo sapiens
Source: Enrichr library Jensen TISSUES
Set type: genes or proteins expressed in a tissue or cell type
Resource: http://tissues.jensenlab.org/

Genes (9):
- DNAJB7 (DnaJ heat shock protein family (Hsp40) member B7)
- FOLR2 (folate receptor beta)
- LRRC8D (leucine rich repeat containing 8 VRAC subunit D)
- MAPK13 (mitogen-activated protein kinase 13)
- MX2 (MX dynamin like GTPase 2)
- PYM1 (PYM1 exon junction complex associated factor)
- RRM2 (ribonucleotide reductase regulatory subunit M2)
- RRM2B (ribonucleotide reductase regulatory TP53 inducible subunit M2B)
- TYMP (thymidine phosphorylase)

Set: KB_cell
